Gene list: Tadpole
Species: Homo sapiens
Database: Enrichr library Jensen TISSUES
Set type: genes or proteins expressed in a tissue or cell type
Resource: http://tissues.jensenlab.org/

Genes (31):
ADPRHL1, ARL9, CHRD, CORT, CYP19A1, DIO3, ELAPOR2, FRG1, INA, IYD, KLF9, LSM6, MDN1, MMP11, NOG, PATL2, PHYHD1, PRL, PYURF, RHO, SP5, THRA, THRB, THRSP, TMT1A,
TRIQK, TSHB, TTR, TXNRD2, XK, ZNF112
